Organism: Mus musculus
Source: Enrichr library WikiPathways 2024 Mouse
Set type: genes taking part in a curated pathway
Resource: https://www.wikipathways.org/

Genes (33):
Rps6ka5 Stat1 Map3k7 Hmgn1 Myc Atf2 Creb1 Map2k4 Shc1 Tradd Tgfbr1 Pla2g4a Grb2 Map2k6 Mapkapk2 Cdc42 Daxx Tgfb2 Map3k9 Max Rac1 Mknk1 Hras Elk1 Mapk14
Map3k1 Rasgrf1 Hspb1 Traf2 Mef2d Map3k5 Ddit3 Ripk1

Set: P38 Mapk Signaling Pathway WP350
